Therapeutic Target Database, clinical trial target

Drugs by highest clinical status
Phase 2: MKT-077 (modulator)

Function: Interacts with and stabilizes ISC cluster assembly proteins FXN, NFU1, NFS1 and ISCU. Regulates erythropoiesis via stabilization of ISC assembly. May play a role in the control of cell proliferation and cellular aging. Chaperone protein which plays an important role in mitochondrial iron-sulfur cluster (ISC) biogenesis.
Class: Heat shock protein
Synonyms: mt-HSP70; Stress-70 protein, mitochondrial; Peptide-binding protein 74; PBP74; MOT; Heat shock 70 kDa protein 9; HSPA9B; GRP75; GRP-75; 75 kDa glucose-regulated protein
Gene: HSPA9
Target: Mortalin (HSPA9)
